Organism: Mus musculus (genes given as human orthologs)
Source: Harmonizome dataset MPO Gene-Phenotype Associations
Set type: phenotype
Association: gene-phenotype associations from phenotyping studies of knockout mice
Measurement: association by various assays depending on phenotype

Genes (23):
ADCY8, CACNA1B, CACNA1G, CLOCK, CNGB1, CREB1, DAGLA, DRD2, DRD4, GJD2, GLRA1, GLRA2, GRIK2, GRIN3A, KCNA2, KCNH3, KCNN2, MRGPRD, P2RX3, SCN10A, SCN11A, SLC17A7, TRPC1

Gene set: abnormal single cell response
altered values from controls obtained upon extra- or intracellular recordings from single cells (Mammalian Phenotype Ontology, MP_0003463)
Link: http://www.informatics.jax.org/searches/Phat.cgi?id=MP:0003463
